Salvia pomifera: curated Gene Ontology annotations
Source: UniProt-GOA
Evidence codes: EXP inferred from experiment; IDA direct assay

myrcene synthase activity (molecular function, GO:0050551)
- SabS1 (Sabinene synthase 1, chloroplastic): enables, EXP PMID:17557809

oxidoreductase activity, acting on paired donors, with incorporation or reduction of molecular oxygen, reduced flavin or flavoprotein as one donor, and incorporation of one atom of oxygen (molecular function, GO:0016712)
- CYP76AH24 (Ferruginol synthase): enables, IDA PMID:26976595
- CYP71BE52 (Salviol synthase): enables, IDA PMID:26976595
- CYP76AK6 (Carnosic acid synthase): enables, IDA PMID:26976595

sabinene synthase activity (molecular function, GO:0080015)
- SabS1: enables, IDA PMID:17557809

diterpenoid biosynthetic process (biological process, GO:0016102)
- CYP76AH24: involved in, IDA PMID:26976595
- CYP71BE52: involved in, IDA PMID:26976595
- CYP76AK6: involved in, IDA PMID:26976595

green leaf volatile biosynthetic process (biological process, GO:0010597)
- SabS1: involved in, IDA PMID:17557809

monoterpenoid biosynthetic process (biological process, GO:0016099)
- SabS1: involved in, IDA PMID:17557809
